Organism: Homo sapiens
Source: Enrichr library Tabula Sapiens
Set type: marker genes of a cell type
Resource: https://tabula-sapiens-portal.ds.czbiohub.org/

Genes (100):
ACTG1 AIF1 ATP5F1E B2M CD74 COTL1 CST3 CTSS EEF1A1 FAU FTH1 FTL GAPDH GPX1 H3-3A HLA-B IFITM3 LGALS1 LYZ MT-ATP6 MT-CO1 MT-CO2 MT-CO3 MT-CYB MT-ND3
MT-ND4 MYL6 NACA OAZ1 PFDN5 PFN1 PTMA RACK1 RPL11 RPL12 RPL13A RPL14 RPL15 RPL18 RPL18A RPL19 RPL21 RPL28 RPL29 RPL30 RPL32 RPL34 RPL35A RPL36 RPL37
RPL37A RPL39 RPL41 RPL5 RPL6 RPL7A RPL8 RPL9 RPLP0 RPLP1 RPLP2 RPS13 RPS14 RPS15 RPS15A RPS16 RPS18 RPS19 RPS2 RPS21 RPS23 RPS24 RPS25 RPS26 RPS27
RPS27A RPS28 RPS3 RPS3A RPS4X RPS6 RPS7 RPS8 RPS9 S100A10 S100A11 S100A4 S100A6 S100A8 S100A9 SERF2 SH3BGRL3 TMSB10 TMSB4X TPT1 TXNIP TYROBP UBA52 VCAN VIM

Set: Blood-macrophage
